Phenotype: increased duration of protein localization to telomere
Species: Schizosaccharomyces pombe
Database: PomBase single-locus phenotype annotations
Description: A cell phenotype observed in the vegetative growth phase of the life cycle in which the duration of localization of a protein to the telomere of a chromosome is longer than normal.
Identifier: FYPO:0005649
Synonyms: increased duration of protein localisation to telomere; increased duration of protein localization to chromosome, telomeric region; increased duration of protein localization to telomere during vegetative growth; increased duration of protein localization to telomeric region; prolonged protein localization to telomere
Parent terms: is a abnormal protein localization during vegetative growth
Child terms with annotated genes: increased duration of protein localization to telomere during mitotic anaphase B (1)

Genes whose perturbation gives this phenotype (1):
- ssb1 (DNA replication factor A subunit Ssb1): rad11-D223Y (amino_acid_mutation, Not assayed or wild type, Chromatin immunoprecipitation experiment) PMID:22354040

Further genes annotated to more specific terms (1):
- ark1 (aurora kinase)
